PMC4783780 F8
Homo sapiens, Enrichr library PFOCR Pathways 2023

Study: PMC4783780
Set type: genes read from a pathway figure of a published paper
Resource: https://pfocr.wikipathways.org/

Genes (101):
PLCB3 GJA1 GNGT1 ADRA1D YWHAB RGS7 RGS6 GNG4 RGS19 GNAO1 GJB3 ITPR2 CACNB1 GJB6 RGS20 RGS18 GNG5 NACA CACNA1S GJB4 ADRB3 RGS10 FKBP1A YWHAZ PRKCE
GJB5 GNAS LSS ADRA1A CALM3 PLN KCNB1 CALR PKIG GNG8 CHRM3 ADRB1 ADRB2 GNB1 CALM2 ARRB1 PRKCZ FXYD2 CASQ2 RGS14 GNB3 YWHAG PRKD1 GNB4 RGS4
GNG3 GJB1 ITPR3 RGS17 CAMK2D GNAZ GJB2 GNA11 PRKCH ATP2A2 YWHAE PRKCA GNG2 GNB2 ATP2A3 SFN RGS16 PRKACA ADCY7 KCNJ3 AMN YWHAQ-PS3 RGS9 RYR2 ADCY2
PKIA GNAQ RGS2 RGS11 RGS1 RGS3 PRKCG ADCY4 GNG12 GNG13 GJA4 YWHAQ RYR3 KCNJ5 GNG5-PS GNG11 CACNB3 ADCY3 ADCY9 GJA10 PKIB CAMK2G YWHAH PRKCD GNG7
ARRB2
